microRNA set: GO0030224 monocyte differentiation
Species: Mus musculus
Database: miEAA, miRWalk GO mature

microRNAs (15):
mmu-miR-146a-5p, mmu-miR-20b-5p, mmu-miR-16-5p, mmu-miR-340-5p, mmu-miR-150-5p, mmu-miR-223-3p, mmu-miR-93-5p, mmu-miR-27a-3p, mmu-miR-106b-5p, mmu-miR-122-5p, mmu-miR-24-3p, mmu-miR-26a-5p, mmu-miR-27b-3p, mmu-miR-20a-5p, mmu-miR-17-5p
